Organism: Rattus norvegicus
Source: Gene Ontology annotations
Aspect: biological process
Evidence codes: IMP mutant phenotype; ISO sequence orthology

Genes annotated directly (4):
- Kcnn4 (potassium calcium-activated channel subfamily N member 4): involved in, IMP PMID:25715999
- Lgals3 (galectin 3): involved in, ISO
- Plg (plasminogen): acts upstream of or within, ISO
- H2bc1 (H2B clustered histone 1): acts upstream of or within, ISO

Further genes annotated to more specific terms (104):
- Abcc1 (ATP binding cassette subfamily C member 1)
- Adam8 (ADAM metallopeptidase domain 8)
- Alox5 (arachidonate 5-lipoxygenase)
- Ano6 (anoctamin 6)
- Anxa1 (annexin A1)
- Arhgef5 (Rho guanine nucleotide exchange factor 5)
- Artn (artemin)
- Asb2 (ankyrin repeat and SOCS box-containing 2)
- Cadm1 (cell adhesion molecule 1)
- Calca (calcitonin-related polypeptide alpha)
- Ccdc92 (coiled-coil domain containing 92)
- Ccl12 (C-C motif chemokine ligand 12)
- Ccl19 (C-C motif chemokine ligand 19)
- Ccl2 (C-C motif chemokine ligand 2)
- Ccl20 (C-C motif chemokine ligand 20)
- Ccl21 (C-C motif chemokine ligand 21)
- Ccl3 (C-C motif chemokine ligand 3)
- Ccl5 (C-C motif chemokine ligand 5)
- Ccr1 (C-C motif chemokine receptor 1)
- Ccr2 (C-C motif chemokine receptor 2)
- Ccr6 (C-C motif chemokine receptor 6)
- Ccr7 (C-C motif chemokine receptor 7)
- Cd209d (CD209d molecule)
- Cd99 (CD99 molecule (Xg blood group))
- Cdc42 (cell division cycle 42)
- Ch25h (cholesterol 25-hydroxylase)
- Cklf (chemokine-like factor)
- Coro1c (coronin 1C)
- Crk (CRK proto-oncogene, adaptor protein)
- Crkl (CRK like proto-oncogene, adaptor protein)
- Crtam (cytotoxic and regulatory T cell molecule)
- Ctsg (cathepsin G)
- Cx3cl1 (C-X3-C motif chemokine ligand 1)
- Cx3cr1 (C-X3-C motif chemokine receptor 1)
- Cxcl10 (C-X-C motif chemokine ligand 10)
- Cxcl11 (C-X-C motif chemokine ligand 11)
- Cxcl12 (C-X-C motif chemokine ligand 12)
- Cxcl13 (C-X-C motif chemokine ligand 13)
- Cxcl16 (C-X-C motif chemokine ligand 16)
- Cxcl17 (C-X-C motif chemokine ligand 17)
- Cxcr3 (C-X-C motif chemokine receptor 3)
- Cyp7b1 (cytochrome P450 family 7 subfamily B member 1)
- Dock8 (dedicator of cytokinesis 8)
- Edn2 (endothelin 2)
- Ednrb (endothelin receptor type B)
- Enpp1 (ectonucleotide pyrophosphatase/phosphodiesterase 1)
- Eps8 (EGFR pathway substrate 8, signaling adaptor)
- Ext1 (exostosin glycosyltransferase 1)
- F11r (F11 receptor)
- Flt1 (Fms related receptor tyrosine kinase 1)
- Fut4 (fucosyltransferase 4)
- Fut7 (fucosyltransferase 7)
- Gas6 (growth arrest specific 6)
- Gata3 (GATA binding protein 3)
- Gba1 (glucosylceramidase beta 1)
- Ggt5 (gamma-glutamyltransferase 5)
- Gnai1 (G protein subunit alpha i1)
- Gpr15 (G protein-coupled receptor 15)
- Gpr15lg (G protein-coupled receptor 15 ligand)
- Gpr183 (G protein-coupled receptor 183)
- Gpr25 (G protein-coupled receptor 25)
- Gpr35 (G protein-coupled receptor 35)
- Hsd3b7 (hydroxy-delta-5-steroid dehydrogenase, 3 beta- and steroid delta-isomerase 7)
- Icam1 (intercellular adhesion molecule 1)
- Icam2 (intercellular adhesion molecule 2)
- Itga4 (integrin subunit alpha 4)
- Itgal (integrin subunit alpha L)
- Itgb7 (integrin subunit beta 7)
- Jaml (junction adhesion molecule like)
- Lrp12 (LDL receptor related protein 12)
- Mcoln2 (mucolipin TRP cation channel 2)
- Mmp2 (matrix metallopeptidase 2)
- Mmp9 (matrix metallopeptidase 9)
- Msmp (microseminoprotein, prostate associated)
- Msn (moesin)
- Myo1g (myosin IG)
- Myo9b (myosin IXb)
- Nedd9 (neural precursor cell expressed, developmentally down-regulated 9)
- Ninj1 (ninjurin 1)
- Nlrp12 (NLR family, pyrin domain containing 12)
- Np4 (defensin NP-4 precursor)
- Nup85 (nucleoporin 85)
- Pdgfb (platelet derived growth factor subunit B)
- Pecam1 (platelet and endothelial cell adhesion molecule 1)
- Pf4 (platelet factor 4)
- Plec (plectin)
- Prcd (photoreceptor disc component)
- Ptpro (protein tyrosine phosphatase, receptor type, O)
- Ror2 (receptor tyrosine kinase-like orphan receptor 2)
- Rpl13a (ribosomal protein L13A)
- Rps19 (ribosomal protein S19)
- S1pr1 (sphingosine-1-phosphate receptor 1)
- Sirpa (signal-regulatory protein alpha)
- Slamf9 (SLAM family member 9)
- Slc12a2 (solute carrier family 12 member 2)
- Spns2 (SPNS lysolipid transporter 2, sphingosine-1-phosphate)
- Tafa4 (TAFA chemokine like family member 4)
- Tbx21 (T-box transcription factor 21)
- Tnfsf11 (TNF superfamily member 11)
- Trim55 (tripartite motif-containing 55)
- Trpm2 (transient receptor potential cation channel, subfamily M, member 2)
- Trpm4 (transient receptor potential cation channel, subfamily M, member 4)
- Wnk1 (WNK lysine deficient protein kinase 1)
- Xcl1 (X-C motif chemokine ligand 1)

GO term: mononuclear cell migration
The movement of a mononuclear cell within or between different tissues and organs of the body.
Identifier: GO:0071674
Parent terms: is a leukocyte migration
Child terms with annotated genes: monocyte chemotaxis (19); monocyte extravasation (4); dendritic cell migration (18); lymphocyte migration (57); macrophage migration (24)
